GO term: integument development
Species: Arabidopsis thaliana
Database: Gene Ontology annotations
Description: The process whose specific outcome is the progression of the integument over time, from its formation to the mature structure. Integument is one of the layers of tissue that usually covers the ovule, enveloping the nucellus and forming the micropyle at the apex.
Identifier: GO:0080060
Parent terms: is a developmental process involved in reproduction; is a plant gross anatomical part developmental process; part of plant ovule development
Aspect: biological process
Evidence codes: IBA biological aspect of ancestor; IGI genetic interaction; IMP mutant phenotype

Genes annotated directly (12):
- ATHB-15 (Homeobox-leucine zipper family protein / lipid-binding START domain-containing protein): acts upstream of or within, IGI with PHV, PHB PMID:19054366
- GOA (GORDITA): acts upstream of or within, IMP PMID:20088901
- ATS (Homeodomain-like superfamily protein): acts upstream of or within, IGI with PHV, ATHB-15, PHB PMID:19054366 | involved in, IMP PMID:16623911
- TT16 (K-box region and MADS-box transcription factor family protein): acts upstream of or within, IGI with STK PMID:28348169
- UCN (Protein kinase superfamily protein): acts upstream of or within, IMP PMID:22927420
- HLL (Ribosomal protein L14p/L23e family protein): involved in, IMP PMID:9636071
- PHV (Homeobox-leucine zipper family protein / lipid-binding START domain-containing protein): acts upstream of or within, IGI with ATHB-15, PHB PMID:19054366
- MYB56 (myb domain protein 56): involved in, IMP PMID:23911125
- NAC2 (NAC domain containing protein 2): involved in, IMP PMID:18849494; IBA
- NAM (NAC (No Apical Meristem) domain transcriptional regulator superfamily protein): involved in, IMP PMID:18849494
- STK (K-box region and MADS-box transcription factor family protein): acts upstream of or within, IGI with TT16 PMID:28348169
- PHB (Homeobox-leucine zipper family protein / lipid-binding START domain-containing protein): acts upstream of or within, IGI with PHV, ATHB-15 PMID:19054366
